GO term: pyrimidine-containing compound metabolic process
Species: Mus musculus
Database: Gene Ontology annotations
Description: The chemical reactions and pathways involving a pyrimidine-containing compound, i.e. any compound that contains pyrimidine or a formal derivative thereof.
Identifier: GO:0072527
Synonyms: pyrimidine and derivative metabolic process; pyrimidine-containing compound metabolism
Parent terms: is a metabolic process
Child terms with annotated genes: pyrimidine nucleobase metabolic process (16); pyrimidine nucleoside metabolic process (13); pyrimidine nucleotide metabolic process (49); thiamine-containing compound metabolic process (6); pyrimidine-containing compound biosynthetic process (44); pyrimidine-containing compound catabolic process (18)
Aspect: biological process
Evidence codes: IEA electronic annotation

Genes annotated directly (1):
- Tymp (thymidine phosphorylase): involved in, IEA

Further genes annotated to more specific terms (63):
Nme1, Tet2, Dctpp1, Tk2, Rrm1, Stpg4, Ak9, Uprt, Nt5c, Entpd7, Nme6, Acp3, Nme2, Thtpa, Ctps1, Tbpl1, Slc25a19, Tyms, Nme7, Aldh6a1, Dtymk, Upp2, Uck2, Dctd, Entpd6,
Ctps2, Rrm2, Nme4, Dpys, Shmt1, Upp1, Uck1, Enpp3, Nme3, Tk1, Cdk1, Slc19a2, Cad, Cda, Slc4a7, Umps, Ak3, Entpd4, Cmpk2, Nt5c3, Mtor, Dut, Nme9, Slc19a3, Cps1,
Dhodh, Tpk1, Nt5m, Uckl1, Fzr1, Cdadc1, Mapk1, Dpyd, Nme5, Cmpk1, Upb1, Dck, Entpd5
